GO term: membrane microdomain
Species: Rattus norvegicus
Database: Gene Ontology annotations
Description: A membrane region with a lipid composition that is distinct from that of the membrane regions that surround it.
Identifier: GO:0098857
Parent terms: is a membrane
Child terms with annotated genes: membrane raft (355); caveola neck (1)
Aspect: cellular component
Further genes annotated only to more specific terms: 353
Evidence codes: IEA electronic annotation; ISO sequence orthology

Genes annotated directly (4):
- Best1 (bestrophin 1): located in, ISO
- Dysf (dysferlin): located in, IEA; ISO
- Myof (myoferlin): located in, IEA
- Ptprc (protein tyrosine phosphatase, receptor type, C): located in, ISO
